# Schwannoma

Organism: Homo sapiens
Source: Enrichr library Rare Diseases AutoRIF ARCHS4 Predictions
Set type: genes associated with a disease
Resource: https://amp.pharm.mssm.edu/geneshot/

Genes (200):
CNOT12, ARCN1, MGAT4B, TM9SF4, SLC12A4, TBC1D9B, TLN1, ZDHHC5, TPD52L2, LRRC59, DHX38, PPARD, ARHGEF11, LAMC1, CMTR1, POFUT1, SPSB1, HDLBP, ATXN7L3, ANAPC2, FURIN, MYOF, NID1, COPG1, TBC1D2B,
EIF4H, CLIC4, MINK1, HNRNPUL1, PICALM, TMEM63B, ACTN1, TRIO, ZC3H7B, LMNA, UBR4, PLEKHM2, ERGIC1, PLOD1, P4HB, PDIA4, ARFGAP1, INTS1, FLII, AP3D1, IGF2R, RAD23B, GAA, NIBAN2, IL13RA1,
LASP1, ARHGEF2, ACIN1, LAMB2, OSMR, ABL1, WDR1, CCAR2, TJP2, SZRD1, GLUD1, ANXA5, GNS, ALDH4A1, GNG12, NPLOC4, SLC4A2, PTTG1IP, CLTC, KHNYN, NCOR2, SMG5, CDC42BPB, EPB41L2, ARFGEF2,
FAM120A, SUPT6H, ATRN, PLXNB2, TAOK2, PDIA3, NOMO1, MGAT1, NAGLU, MAPKAPK2, TMEM214, FLNA, RAB35, ANO6, C4A, ATXN2L, CENPB, LRP1, GRINA, MAPKAP1, MYH9, CALR, TRIP12, EIF3B, PRKCSH,
PNPLA6, UBE2Z, CAPNS1, BLTP2, SNX33, LAMP1, AKT1, PRRC2A, TMBIM1, YKT6, ADAM9, CTNNA1, APH1A, GALNT2, BAG6, SCAF1, TNS3, SDF4, EIF4G1, GCN1, INPPL1, NDST1, NOP9, CRTAP, ANKRD52,
NFE2L1, ISY1-RAB43, ATP1A1, MYO9B, NUCB1, MOGS, CHPF2, ACTN4, PRPF8, INF2, MYO1C, GBF1, SLC39A14, U2AF2, RRBP1, PKM, NOMO2, UPF1, GTF3C1, PLOD3, SLC39A7, TMEM127, TIMP2, TFE3, ITGB1,
GPR107, TTYH3, SELENON, PACSIN2, PHRF1, CYFIP1, SEC16A, FAM168B, MMP14, MLEC, TRIM25, KDM5C, ERF, SHC1, DVL3, GANAB, HTT, PVR, NACC1, PTPN11, KHSRP, PLCB3, CLUH, SNX9, SEC61A1,
GNB1, SURF4, MYO1E, RAB5C, ABCC1, ZFP91, ATP13A3, TM9SF3, ADIPOR2, CHMP4B, OGFR, NOTCH2, PXDC1, CERS2, CLCN7, HUWE1, SEPTIN9, TGOLN2, B4GALT5, TPM4, RUSF1, SND1, CLPTM1, RPN1, CTNND1
